Organism: Homo sapiens
Source: Harmonizome dataset GO Biological Process Annotations
Set type: biological process
Association: gene-biological process associations from curated gene annotations
Measurement: association by literature curation

Genes (7):
ADAMTS20, ADAMTS9, BCL2, GNA11, GNAQ, KITLG, ZEB2

Gene set: regulation of melanocyte differentiation
Any process that modulates the frequency, rate or extent of melanocyte differentiation. (Gene Ontology, GO_0045634)
Link: http://amigo.geneontology.org/amigo/term/GO:0045634
